embryonic hemopoiesis
Drosophila melanogaster, Gene Ontology annotations

The stages of blood cell formation that take place within the embryo.

Identifier: GO:0035162
Synonyms: embryonic haematopoiesis; embryonic haemopoiesis; embryonic hematopoiesis
Parent terms: is a hemopoiesis; is a embryonic organ development
Child terms with annotated genes: hemocyte migration (22); embryonic hemocyte differentiation (3)
Aspect: biological process
Evidence codes: IEP expression pattern; IMP mutant phenotype

Genes annotated directly (5):
- asrij (asrij): involved in, IEP PMID:12690451
- lz (lozenge): involved in, IMP PMID:10753120
- N (Notch): involved in, IMP PMID:12569125
- srp (serpent): involved in, IMP PMID:10753120; IMP PMID:12374748
- Zfrp8 (Zinc finger protein RP-8): involved in, IMP PMID:20023157

Further genes annotated to more specific terms (24):
- Ras85D (Ras oncogene at 85D)
- Mtl (Mig-2-like)
- if (inflated)
- gcm (glial cells missing)
- Rap1 (Rap1 GTPase)
- Pvf1 (PDGF- and VEGF-related factor 1)
- Cdc42 (Cell division cycle 42)
- RhoU (RhoU)
- mys (myospheroid)
- Pvf3 (PDGF- and VEGF-related factor 3)
- PDZ-GEF (PDZ domain-containing guanine nucleotide exchange factor)
- gcm2 (gcm2)
- Pvf2 (PDGF- and VEGF-related factor 2)
- sn (singed)
- RhoL (Rho-like)
- Rac2 (Rac2)
- RhoBTB (Rho-related BTB domain containing)
- chb (chromosome bows)
- Pi3K92E (Phosphatidylinositol 3-kinase 92E)
- Pvr (PDGF- and VEGF-receptor related)
- Rac1 (Rac1)
- Rho1 (Rho1)
- shg (shotgun)
- spas (spastin)
